microRNA set: RP11-170J3.2
Species: Homo sapiens
Database: miEAA, NPInter mature

microRNAs (4):
hsa-miR-28-3p, hsa-miR-3139, hsa-miR-423-5p, hsa-miR-708-3p
